# Spinal Muscular Atrophy

Organism: Homo sapiens
Source: DisGeNET, curated associations
Class: Disease or Syndrome

Associated genes (5):
- SMN1 (survival of motor neuron 1, telomeric): score 0.70; CTD, GENOMICS_ENGLAND; 5 papers
- SMN2 (survival of motor neuron 2, centromeric): score 0.70; CTD, GENOMICS_ENGLAND; 1 papers
- TRPV4 (transient receptor potential cation channel subfamily V member 4): score 0.45; CTD; 1 papers
- ASCC1 (activating signal cointegrator 1 complex subunit 1): score 0.42; GENOMICS_ENGLAND; 1 papers
- ATAD3A (ATPase family AAA domain containing 3A): score 0.30; GENOMICS_ENGLAND; 1 papers

UMLS: C0026847
